Organism: Homo sapiens
Source: Harmonizome dataset dbGAP Gene-Trait Associations
Set type: trait
Association: gene-trait associations curated from genetic association studies
Measurement: genetic association by data aggregation from genome-wide association and other genetic association studies

Genes (357):
CETP, ZPR1, HECTD4, ABCA1, PSKH1, LIPC, APOB, DEFA3, LPL, FADS1, AFF2, APOC1, GALNT2, ATP10B, KLF3-AS1, GPC5, F2, NUTF2, HNF4A, FAM117B, PTPRM, NRG3, LINGO2, MCUB, MMAB,
STARD3, ADGRL2, CDIN1, TTC39B, DLEU7, CRAT, ZBTB20, PDE4B, NXPH1, MYO16, CMIP, DPP6, PPP2R2B, ITPK1, TRPS1, OR4A46P, SLC39A8, FOXO3, NECTIN2, GRID2, MYO10, KCTD10, FBN1, SORCS1, ANO4,
DNAH11, PPEF2, ABCA8, TRA, RAB3GAP2, COBLL1, ZNF664, CALCR, PABPC4, TMOD2, TMOD3, CERS6, TBL2, MICU2, MTUS2, DOCK6, ROBO2, PCIF1, PTPRD, PGS1, CFAP69, RFX8, SBNO1, QTMAN, ZNF568,
RAB11B, UBE2L3, RAB3GAP1, TENM2, SGCZ, TANC1, HEATR1, WWC3, CMYA5, PLS3, TRPM3, DMD, ITPR1, AFF3, MOB3B, LAMA2, ANGPTL4, DPEP3, NR1H3, BORA, EPHA6, USH2A, TMEM163, ARL15, DSCAML1,
RBMS3, DTHD1, MTUS1, MAPKAP1, WWOX, GNA12, SYT1, THSD7B, KRTAP3-2, DPEP2, EIF3H, ITGBL1, CCNY, HMGCR, CTIF, MEGF10, EPB41L2, IL20RA, GRIK2, TTC21B, MRTFB, KLHL1, MID1, PDE4D, SCFD1,
SHROOM4, CNTN4, APP, TOMM40, FADS2, ATF6, CLEC1B, NUFIP2, CACNA1D, PAWR, OSTM1, DIAPH3, TMEM258, KPNA4, RFX7, UNC5D, SULT1D1P, BTBD1, CFAP54, SS18, KLHL13, ZYG11B, WDR81, TUT7, PARD3B,
ITPRID2, FSTL5, NPL, RASSF8, SAMD4A, SLC1A1, DIS3L2, MCTP2, PDE10A, CLEC16A, PCDH15, ZNF236, NUBPL, HERPUD1, PID1, CCDC102B, PLEKHG1, RNF121, AQP9, NCOA7, CSMD1, ANKS1B, KIF26B, MGAT1, MTRNR2L6,
SULT1B1, PAQR5, ZNF780B, EDN3, LPIN2, SLC28A3, OAS3, ATP8B4, SH3RF1, KYNU, GIT2, SLC7A14, POTEA, WDR3, SPAG17, SHLD1, SEMA6D, FAH, CLNK, PDE1A, PEBP4, TBR1, ZNF492, ZNF257, COL27A1,
KHDRBS2, DLC1, FBXL17, TRAPPC8, HNMT, XKR9, VAPB, PCSK7, EPHA3, SCN3B, NEGR1, DPP10, FAM184A, PRKN, SNX25, RHOF, TMEM120B, USP34, ACAT2, ERC2, MAML2, INVS, ERBB4, RNF157, KLHL29,
TMEM106B, CLCN3, DNAH5, CHI3L2, NINL, NRXN1, GEMIN5, DUOX1, PALLD, SLIT2, KDSR, AUNIP, POU1F1, GRID1, KCNH7, ZNF57, CLUL1, ATRN, CASS4, LRIT3, RORA, LRFN5, KLK14, DLG2, FLT1,
HCRTR2, NPAS3, PLSCR4, PCSK2, RBFOX3, CDC42BPA, RTN4, CCDC190, TENT2, ANKRA2, UTP15, MSRA, MTFR1L, TEX10, PTCHD4, MED12L, P2RY12, RBFOX1, MBP, RMDN2, KCNH5, KDM4D, MROH7, DNAJC10, IQSEC3,
ECT2L, NEDD4, PTPRN2, PABPC1L, EPHA7, WDSUB1, MECOM, GPC6, LOXL2, NSUN4, LAMP3, RAB3C, C7, SRGAP1, CARMIL1, CHCHD6, SEMA3D, PLCB4, CA12, TBCA, LHFPL6, EXOC6, TNFSF4, XPO1, PCDH9,
TGFBR3, ASIC2, GPR158, TEP1, COMMD1, CLPB, INTS12, MFHAS1, FMN2, OMA1, RXRG, SORCS3, CWC15, HIBADH, RASGRP4, CEMIP2, ALK, COL19A1, GINS1, LSAMP, MYO1D, SPRN, NUTM1, ERP44, KIRREL3,
PPM1H, HPCAL1, ARHGAP25, ROR1, ARHGAP42, SLC9A9, HOPX, TACC2, NPHP4, BRINP3, CHCHD3, HTT, CSMD3, RUNX2, SUPT3H, CDC123, NUP93, CTNNA2, ATXN7L1, KCNQ3, ADAMTS12, RMST, SIK3, ATP11AUN, GARRE1,
GRM7, EGFR, TBL1X, GPR139, HHAT, IPO8, NTNG1

Set: Cholesterol, HDL
